# BCL3 (BCL3 transcription coactivator) (part 2 of 4)

Organism: Homo sapiens
Source: TFLink, small- and large-scale evidence

Targets, continued:
EPB41L4A MAP2K5 C22orf23 STAT2 SMYD5 MOBP TVP23C RPRD1A JMJD8 TOGARAM1 WDR25 NPLOC4 NDUFS4 FZD8 PSIP1 KLHL6 ROS1 FOXJ3 ZNF503 TTC9C MRTO4 MAP3K7CL IFIT5 FUT7 MIGA1
CBARP KCTD6 MRPS30 LZTR1 NRG1 ASXL2 GRAMD2A YARS2 BIRC6 ZBTB16 SH3YL1 COQ10A HSDL2 CDK20 GOLGB1 RNASEL CCDC157 ZNF841 CBX6 ATP6V1B2 BGLAP BORCS7 RRS1 DIP2B TRPV2
PDE10A PABIR2 FITM2 FGFR1OP2 CCRL2 ZNF287 VCPIP1 MOV10 TRAJ49 MICOS10-NBL1 MAPK14 ENDOG KIF9 NCKIPSD AOC1 YIPF1 RBM45 DDAH2 CCL4 MREG TP53I13 TSPAN3 TADA3 BEND6 SRM
ANKRD40 USHBP1 ACSL4 CIART TDRP TRAF3 DPH7 PCSK6 ZNF14 MDM4 NIPA2 UBA5 ZNF48 DDX59 SYVN1 SACK1H NANS YWHAB TSEN15 ADARB2 DCPS CLBA1 THOC3 ISG15 EIF2AK3
KLF7 HDAC10 C6orf132 RND2 PCTP PHF6 F2RL3 BOC RANBP3 MFGE8 SIRT4 KSR2 JADE1 PDLIM7 ARB2A THNSL1 PRMT5 PHKA1 SELENOW SUPT20H ZBTB40 TRPM4 C1orf52 ASH2L ARHGEF9
DNAAF1 MARF1 SDK1 UBN1 KDM5D CCDC154 LIX1 NDUFA7 NME2 PCNP RFX3 KLHDC10 RPL22L1 MEX3A MIF4GD PON2 STIM2 CD83 DIMT1 SELENON ARHGAP33 CNR2 ABCE1 OTUB1 SMIM10L2B
DHX8 SNURF EIF3G ZNF529 PIF1 CSPG5 SMC5 FNTB CLU SLC13A3 GAN PTAR1 PRKN SNX25 SHB B2M CDC42EP4 BSDC1 SPA17 FAM76A S100A2 HAUS3 RAB32 SPACA5 SEMA4F
PARP9 EPN1 NBPF15 TMEM150C ARID5B MLH1 TNFAIP2 EDC4 NANP SF3B4 SPNS1 ALG10 CDR2L ARMC9 RIOX2 RALGDS CHST8 GSDMB PCNX3 ALPL CSRNP1 EFR3B WDR5 DUSP3 RCAN3
AP1S3 MFSD2B OPN3 MPI IL1R1 SERP1 ACO2 BATF LRRC74B SRRM1 PITHD1 HMBS NUP107 LOC730098 NFE2L3 CPEB3 FLYWCH2 C5orf15 DCAF8 GTF2H2C DSE NOC4L DTNB ALG8 MICU2
TMEM106A GSPT1 FKBP15 LHFPL6 ARL4D BROX IRF2BP2 MEX3D BCKDHA MUC1 WWC2 FOLR3 ZNF428 ABHD10 PGP DYNC2I2 VCF2 WNK2 RUFY2 ELMO1 RPS12 WDR3 CMAS PIERCE2 GGNBP2
CRTAP SRXN1 JDP2 SNRNP40 PM20D2 PTRH2 PTPRCAP PLPP6 C6orf120 PFKP NRDC MBIP ANKRD1 KANK3 ARAP3 MYO6 CFAP70 PLCXD1 RDH11 PIPOX CIMAP3 IFT74 MMS19 PABPC1L PPP1R15B
ZNF431 CRIPAK TFPI2 TSLIG3A IFT172 RYK MED13 SSC5D POC1A PSME4 GTPBP4 KIF11 LENEP NUP133 HAPSTR1 MOCS3 OTUD6B PSMD11 BIN1 RACGAP1 BRAP AMN1 KPNA3 STEAP2 TFB1M
SPATA33 DNAAF5 FYRD1 MCCD1 MICAL1 NHS SMS HTR5A CYP1B1 FAM219A PPP4R1 ERMAP RXYLT1 TECPR2 STEEP1 PJVK AKR1D1 REXO5 EPAS1 ODAD1 ATP6V0B COBLL1 CRTC2 RPL38 CFAP20DC
MYO15A UMPS PRKCSH NDUFB7 CRCP SMARCD2 ZNF322 RPL28 SON SEZ6L2 ACTR2 FBXL14 CHTF18 MS4A1 FGF19 SLC35F3 PILRB PDS5A ZNF668 KIF14 PIP4P2 MSANTD4 CERCAM ATP5MK ALOXE3
PSMB2 PIGX SAR1B CCDC88B H2BC15 CACNA1H TXN2 VANGL2 SCN9A SYNGAP1 INF2 RP2 SCAF11 NEK2 CDK5RAP2 UCP2 THUMPD3 GLI1 NUTM1 ISCU DUS3L ETFB NRXN3 TGIF2 MCM7
TRAJ12 ARHGAP4 PLPP2 TRIM9 TFE3 PHF20 PYCR1 FCHSD2 GDAP1 CDK11A UGT1A9 PTPN9 FXYD5 MMP24OS PNRC1 ANP32B ATP5MC1 NRIP3 ECHDC3 ZBTB7B SLC2A5 ZNF749 STARD3NL CEP15 MRTFB
RNF146 SLCO4C1 PIP5K1A ZNF264 MRPL33 PTGFRN GDI1 PDE6D ARHGAP45 ERCC6L AKAP8 ECE1 SLC25A11 FBXL15 SAMTOR WDR7 PDP2 ZNF45 IRF8 LARP6 ANXA1 PPP1R14B DUSP2 SPEN DERL3
SLC12A6 FRK PAFAH1B3 TMC8 UBE2QL1 LYSMD3 ZNF852 TMEM244 LRP2BP ARHGAP31 KCTD18 CYSRT1 LHX2 TRAK1 LUC7L3 MUC6 SLC17A1 PUS10 ICMT ANKRD50 S100A16 ZMYM1 PCBP4 FAM81A ERP44
SLC25A35 RPL3 CRISPLD2 SCNM1 DCAF4 IFT54 UBR1 SNRNP70 TSPAN19 CCDC97 YIF1A ZHX1-C8orf76 TRAJ33 KIF18B CUL1 NLE1 SURF6 FMO4 MBOAT1 SLC44A3 SUPT5H FIG4 DYRK4 FBXO41 SDHAF3
MORN1 PARG OSBPL10 DAGLA MOCOS RERGL CATSPERG TCN1 LIME1 AFG2A IDH3G EMILIN2 RELA MAML1 UBAP1 HIRIP3 ZMYM3 SLC16A4 MADCAM1 DDX19B CDK11B LRRFIP1 PIP4K2C HACL1 SEMA3B
IRAK2 CAMSAP2 CNIH2 ERGIC1 THAP8 KCNJ5-AS1 PNPLA7 SLC24A1 MVD CA9 AHCYL1 GTPBP8 RHOBTB2 PTPRK PSMB1 MBD5 POLR1B PDK2 RAB8B BEST1 MRPL4 G2E3 GPR39 TMEM221 DENND2B
PTGER3 PPP4R2 CAPRIN1 CRLF1 HSPA1A EBAG9 MEAK7 EML4 INTS14 ZC3H11D HSPBAP1 TSPAN16 ARK2N NOL10 FAM120C MOB1A BTBD9 PCYOX1 RPS6KA2 SLC35B4 MCCC2 MGST3 EDN3 OXSR1 LNPK
RUSF1 KLHDC8B MYDGF KDM4B NDUFA9 ABAT EPS8L1 GNG10 ATXN2 MID1 COPS5 TTC6 MRPS18A SLC12A4 MAPK1 BRF1 STAR EXOSC3 RBX1 XTBD1 TSR1 FCHSD1 TRAJ32 SSUH2 BBIP1
TAF10 ELL2 IRX2 KCNIP3 MTRR SLC2A9 SLC39A6 SMYD4 CPNE3 ZKSCAN1 ATP6V1H GYS1 LACTB SKIL SASH3 INPP5J FAM174C TOR3A ADORA2A SLC47A1 PDZD8 RAB3GAP1 METTL2B KLF13 MORN5
KBTBD11 BLOC1S1 PPDPF GLA ATOX1 TRIP10 GNPDA1 PTK2 ESD NEDD4 RIN3 DCTN5 CORO7 CAVIN2 PAPSS1 DUSP5 PRPF31 CCDC174 SMAD1 BOLL TIMM29 LMAN2 TERF2IP PPME1 CPT1C
MYCBP2 BBX RAB8A VTN MRPS25 TMEM145 RNF122 ATF3 TBC1D2 FXN NCKAP5L CHAF1B SNX15 MAML3 MISFA PPA1 PAGR1 PCDHAC2 CLNS1A CD40 PEPD B4GALT7 SMARCD1 DTX1 GEMIN5
SGCA MOSPD2 TAS2R14 C1QTNF6 MBD1 AAK1 DARS2 UGCG ERLEC1 ANAPC1 PCGF6 NDUFB5 LIN28B JMJD4 MAPKAPK3 SMARCAL1 PRRC1 MTARC2 FOSL2 PPP5D1P GTF2B SRA1 GOLT1B KIF5C HES1
RBM41 RAVER2 CSDE1 CELSR3 COPG1 TRMT61B DMTF1 TOB2 VAV2 PPP3CC HFM1 SACK1D SECISBP2L SETD9 DAAM1 SNIP1 C7orf25 PIEZO2 HDAC3 ZNF783 TTC16 ACD ODAPH NSMCE3 CHD6
PARP4 NADK FXR2 VRK2 DHX37 DLG4 ZFP36 INO80 SEC24C USP20 TRAPPC6A CCDC42 LCA5 ZDHHC17 CTPS2 DPM1 TMEM161A UBE2F ZBTB45 PBDC1 HIBADH IREB2 FOXN3 COL12A1 TIMM9
CARD9 ZNHIT3 VWA7 AP1M1 ZNF764 TMEM200A TRNP1 TTC28 MOGS RRAS2 NDRG1 DTNA TUT1 CFLAR TMT1B SLC25A20 POLR2J2 CFAP61 DDX42 MON1A POGLUT3 FLVCR1 ITGA2B ADI1 SLC25A1
NHEJ1 ARL6IP6 CEP104 DDB1 MTOR RPRD1B MSGN1 POP1 TLE5 ATP6V1A PSMB5 JTB KCNN1 TULP4 KCTD11 WARS1 THOC2 CFAP119 PRKAR2B ZNF691 METTL1 TIGAR CCDC171 NPC1 GHRL
CAPN2 RHPN2 FAM50A SNX1 ZNF559 PARP10 CLIC1 PTPN4 HAMP EGR1 RAD17 FOXD3 RPL23A MTG2 ZFP64 MIPOL1 MGRN1 IGFBP1 COPS9 SHC1 CDC42EP1 PARVG PAAF1 FBXO36 GINM1
NUDT19 IFT88 RHOD NFKBID SH2B1 LYPLA2 KIAA0232 RPLP1 FXR1 BCL7B MSH4 MAP4K5 FLOT1 RYBP RAB26 SNX33 SERPINB1 CCDC33 ELP4 HAX1 PAOX STIL MYC P2RY6 SMNDC1
TSFM AKIP1 PALMD TRIM69 BTAF1 RTN4 SPG21 ITGB3BP POLH ADAM28 ESCO2 CERS6 SPTY2D1 EN2 HSPA6 CCDC80 SNX6 ZNF582 TULP3 UBTF GSN ANO5 STAT3 USP45 LOC112694756
ZNF346 HDIP1 NRG4 NTAN1 PDZK1IP1 PROS1 DNAAF2 C1orf122 DUSP23 RNASEH2C SLX4 UAP1 CFAP36 CDC34 CPNE2 CTBS TBC1D32 CEP19 PRPF39 AHSA2P TRAPPC13 EGF KDM5B RPS8 TNFRSF9
PLK2 YJU2 FGA IVNS1ABP FASTKD3 F7 MCM3AP ZNF350 VEGFC MOB3A ZNF511 CXCR6 NRGN EIF3D CCDC149 PIK3R4 TTC33 RFX1 BAMBI LDHB EFCAB5 EIF2AK2 DFFA ARHGAP27 RFXAP
ZFP41 G0S2 RPS5 DTL MED31 TIMELESS NRBF2 SRP54 ATP2A1 SUZ12 CYP24A1 MXI1 KDSR TET3 PTPRU CAND1 TM2D2 HAP1 APOE DSTYK PRAME GAMT C11orf68 USB1 EIF6
TAP2 ZC3HC1 RCN1 RAD21L1 UNC79 DBF4B NHERF1 MRPL34 BEST3 SH3BGR RNMT CASS4 TXNDC15 MRPL20 ITGA3 KNDC1 ATP8B3 FNTA ADCY1 ZNF433 TMEM129 PFKFB1 DIPK1A RPP14 MINK1
PLPP1 HSBP1 PTH2R SCX SDHAF2 TFDP2 AKT3 IGLC2 YBEY CHD5 EPS8L2 ARHGAP21 INTU NKAPD1 MARCHF2 NAA15 RAD23B GNS CCNJ H2BC4 TMPO NMD3 PIH1D2 MMADHC CTTNBP2NL
CLGN BRSK1 TOP1 OTUD7A EPHA10 ING1 SIK2 KIF17 SLC50A1 ZSCAN21 GPAM IFT27 PRF1 CCDC7 DDX23 AKR1C2 CBY1 ACLY C6orf136 DNAJC13 POLN ADGRG6 ELOB PHRF1 KDM1B
SNRPD1 DDX1 ZNF219 GLIPR1L2 TKT ETV3 WDR35 KIF15 PDE4DIP CDC6 C2orf69 TEPSIN TP53INP1 EFNB2 ZNF639 RDH10 IKZF3 UBE2Q1 DCLRE1A FOXL1 SLC20A1 AP3S1 TAF1C SCO2 CRELD2
ADH4 TMEM147 GPBP1L1 TIGIT SEMA3F ACTRT3 MBOAT2 DCDC2 EEPD1 CARS1 RNASE4 POLDIP3 RAB7A CENPS-CORT PALD1 FDX2 MRPL37 ASCC1 EIF2S1 SNRPA HIPK3 UFD1 LTV1 SPIN1 CDC25B
UBN2 CNOT9 TP53BP1 IGSF3 VPS35L VPS8 GRB14 SMG6 TMEM126B NHLRC2 RIDA C17orf67 RC3H1 GRSF1 SMYD2 PLCL2 ZFX PTBP3 ADPRHL1 UTP20 PKIA DNAAF9 CAMKK2 THRB PPM1D
DMAC2 ALDH1B1 MIA2 HNRNPDL MDH1 CMTM8 IMPA2 TMT1A FHL2 AMIGO1 IQCH TRERF1 QRICH1 ATRN TUBG1 TM7SF3 STX16 SLC4A7 ADD3 MRPS16 SMIM8 COX19 KCNK12 FAM149B1 KNL1
RAB28 ODF2L EAF1 RMND1 TM9SF4 BECN1 MUC5AC ZMYM6 FBXL13 PITPNM2 TMED8 CSRP1 PA2G4 MPC1 HAL KIFC2 LRRC32 UBXN1 THAP12 ZC2HC1A RAB4B JMJD6 AKR1B10 PDE3A MTMR11
ZNF286A PPIF FAM53B XPA VIPAS39 MPV17L DHRS4L2 MAD2L2 PRKAR1A NXF1 LRIG3 WIPF1 P2RY12 CBLL1 PEX1 TRIM22 CTTN RBM6 TYMP THAP10 SF3B2 FOXN2 TCF12 NBL1 TSKU
LOXL4 NEDD1 KRI1 CABLES1 SSBP4 TMEM116 RNF103 ATXN7L1 GPATCH8 DGKQ MCMDC2 ADAMTS14 TMEM51 AGK IL4I1 FBXO30 NAA30 NOC3L POLR2E S100PBP ZNF195 ASTE1 RHOT1 QNG1 IKBKE
GTF3C2 BLVRB GIGYF1 HDAC4 TIPRL GPSM2 CHGB VPS37B PKD2 CPEB1 SDC4 CTR9 RPS27L ARAF TSHZ1 LYN ITPK1 PGGHG ZNG1C APP ABHD3 ACTN4 HECW1 PIGV NADSYN1
POM121L2 UFSP1 NAF1 UTP6 ME3 ATP5PO FEM1A XAB2 DTD1 SLC25A14 FAABTP LOXL3 ARID4B POU2F2 RB1CC1 MRRF GCDH ARF6 FBXO11 CASK TIGD3 SYNJ1 EMC10 SDHAF1 LSM1
PTOV1 ARHGEF2 MLF1 RAB24 PSTK CIRSR PSMG1 SOAT1 HNRNPA2B1 ZSWIM1 RAD50 GRB10 CRACDL ATG10 BAG1 BLOC1S5 MBD3 SFXN4 ADAR TMA16 CERS2 MLST8 PRR33 SETD1A CDK7
GPX4 QSOX1 PARK7 IQCK WBP1 RAD54L PELP1 NUS1 P2RY10 TBCCD1 ZDHHC24 ZNF628 USP51 CCNG2 NOP14 SLC25A29 DRG1 BICRAL GGT7 NFKBIA TMEM134 SC5D CLN6 RAB30 STX4
APRT SH3GL1 ARMCX3 PEF1 DBP IGFBP3 TEX264 LY75 CHID1 ZNF202 TRIM7 CENPU NTNG1 PRTFDC1 FAM193B FOXO4 NECAB2 F2RL1 UBE2D4 BUB1B CTSH STC2 SVIL OPA3 MMP28
MNMIP1 RUVBL1 SGK3 PGS1 KAT5 POT1 BAG6 SH3BGRL3 SLAIN1 F12 PRMT3 ANKRD7 ZNF343 KAT14 NDUFC2 ERC1 DIO1 HSF2 NPRL2 PPIL4 TYW5 CHEK1 MYO5A ECH1 RBM22
AKT1S1 PPP2CB LRIG2 SP7 BDH2 NSD2 SYCP2L RNF20 COPG2 PSMB4 PSPH CCSAP CERS5 TRIAP1 CCHCR1 MECR STXBP1 ACOT11 USP27X CHCHD2 FAM229B ACTR8 RAB11A TSTD1 EIF5B
RBM15 CAPZA2 PITX1 ZNF302 ADIG OSBPL8 FAM13B FBRS PTPRF CHEK2 RPS17 FBXO27 NOTCH1 CEMIP NEK1 EPM2AIP1 HCFC1R1 CYP46A1 UGGT2 ADGRF4 BCL2L1 HNRNPH1 H2BC13 NUAK1 ABI2
CCN2 ALG12 HIGD1B KNSTRN FERRY3 ELOA ATG3 ANKS6 SCRN2 ANKRD42 CLSPN HLA-DMA POLR3F CMC2 FIRRM ZNF33B NOTUM LY9 C1orf56 NRBP2 CALY COG5 PTPRE PCID2 DLG5
UNC5B PDZD11 POLR2J GRK3 PLEKHH2 IRF4 FSCN1 LURAP1L KIRREL1 EMC1 RARG KIF26B RANGAP1 CERT1 KHDC4 SNX30 MAT2A JCAD TCTN1 NSMAF DTD2 EMC2 MISP CD8A MRPS15
SMIM30 NBPF19 SYT11 CD59 CSNK1G2 TATDN2 IARS2 FAS BIRC2 GATAD2B ECHDC1 FBXO15 CYB5D1 GPT2 CEPT1 ZBED1 TBC1D19 RBM18 STX7 GRK6 OGFOD1 MRPS26 MGAT4B SIX5 DYNLRB2
ZNF562 SPPL3 JMY CTIF PRRT3 C4orf36 CZIB DDX39A EEF1A1 ARMH3 SLC4A4 LSM10 ITGA6 TMEM267 IFITM10 URGCP ABCA7 PTGES3L FRG1 TMEM115 ABCB8 CAD PTPN7 HEMGN ARMH4
CD22 HOMER3 C17orf75 ANKRD28 RASGRP1 YBX3 PITRM1 TFAP2A SMOC1 RARS2 KLC4 TXNIP EXD3 KDF1 RBBP9 FKBP7 ZDHHC20 RAB14 PDCD10 FBXL18 PPP1R7 CABIN1 CNEP1R1 EGFR RHBDD2
CCT5 SCYL3 SPRY4 MALL LRIF1 NPR1 TMEM60 BMAL1 ATP9B TMEM179 SLC38A6 SLC11A2 TEX15 SUV39H2 TICRR ZSCAN12 SLC39A14 MED14 PCK2 TAGAP LIN54 SEC24D UNC5A CCDC22 IFRD1
LCP1 ZNF843 RTRAF FAM174A CHDH TRABD2A NOC2L FAM117A NSG1 UBE3D COX4I2 SEPHS1 MON1B NDUFB8 CDK10 SLC25A51 STK24 HNRNPLL MCUB LONP2 CPNE7 WDR5B OMA1 S100A12 ZBED8L
ZNF169 PBX2 AFG1L RPP25L SSTR5 CFAP99 TEAD3 ARID3A PHF5A STOML2 ACOXL NMB KIDINS220 RAP1GAP FLT3 HNF1B IGLV1-40 TMEM17 TEC RUNX3 TMEM245 TXNL4A SALL4 OSTC DTNBP1
SP140 PLEKHJ1 ARSD MPDZ METAP1 TLCD5 MGAT5 SNAPC4 ZNF331 HPRT1 ENTPD5 DAND5 ZBTB20 DDX24 OLFM2 SAE1 STRIP2 ZNF704 NKAP COX11 TXLNA EPN3 TSPYL2 SETD1B C1QL1
SLFN5 CAB39 KHSRP ARHGAP29 UQCC5 CHAF1A SFT2D1 EIF4E2 AFAP1 PDHB SCAMP2 MRS2 ATN1 SEC22C ACTB PPFIA3 NPHP4 ZNF329 HEXB NCOR2 PNKD LSM11 TMPRSS9 ZNF554 PLSCR3
SCYL2 TWIST1 CNPY4 ZFP1 GCSAM PRPF40A MAMSTR RAB11FIP4 ZNF268 GULP1 SIAH1 TRA2B C1QBP RRM2 RWDD2B TBP IL18 PHETA1 RFC2 CYB561D2 SECISBP2 UQCC4 TLN1 DAB1 SACM1L
TRIM6 RALBP1 ASDURF PDK4 DIXDC1 MFAP3L AGTRAP CDK2 PLEKHB2 EIF2AK4 COX7A2 GPRASP3 PTGES WWC3 SMAP2 PPP1R10 PKN1 TCEANC DNAJC30 KCNK7 LRP8 NEK10 KLHL4 DNMT3A BMP2K
SLC35E2A OVCA2 CFAP57 DCP1B MYOZ3 MYBPC1 LY6E ZNF394 FCRLA RNF4 GATA6 ARL13B OXSM KIAA1549 LBH PLCH1 USP53 POLR3H TSSK4 LRRC73 LFNG PLEKHG5 CLDN7 GRK1 NEURL2
ANKHD1 PSMG3 ACAD10 TOMM40 RNF13 PCED1A ACSBG2 TNNC2 HLA-DPA1 ALOX12B TANGO6 LRRC24 TSPAN31 ZBED3 PUF60 PIM2 KLHL5 RGS16 NR2C1 PARP11 SLC35E2B ZMIZ1 IRF7 LANCL2 CD2BP2
NUP58 NEURL3 PUS7L NUFIP1 ALKBH5 EID3 ARHGEF7 SLC4A11 KLHL22 MKS1 ELMO3 SERPINE2 ZBTB4 TMX1 ITGA5 ATP8B4 NTRK1 PEX26 CHMP6 TRMO NDUFAF8 ARIH2 SMIM24 GPATCH11 NDUFB9
PRR18 TGOLN2 WDR45 SCAND3 CRBN UPF1 AIF1L GFY UBAP2 RNF139 RHBDD1 CDCA7L TMEM71 ABHD17B MAP4K2 RAB27B GAA RNF157 MCF2L2 DHCR24 UACA ARF5 LEPR DUSP8 GBGT1
KDM4D ZNF500 ERBIN BTC SPIN3 CFDP1 GCNT2 MTAP ABHD15 SLC38A1 TM4SF1 TRIM33 POPDC1 CBR1 ZFP3 POLR2L ASPSCR1 SP4 ZMIZ2 HSPA12A BCL2A1 CALCOCO1 COPE DNAJB9 DTX3
TMEM33 TIMP2 S100A5 FMN2 SLC27A1 IMMP1L FNIP1 NUDT15 H2AX ATAD2B SPHK1 MTCP1 AP2A2 SYNRG SUGP1 NARF CWC15 HERPUD2 ANKLE2 PTBP2 PDCD4 PLAGL2 UBE2G1 ACTMAP RBBP5
HPS3 ATMIN TBX3 ILKAP PNPLA8 ABRAXAS2 HAGHL AVEN LAMA3 HGD CISD3 SLC20A2 BSN ARID2 HBE1 TMEM79 GPAA1 SLAMF7 CHMP4B TMEM63A ZCCHC4 ARHGAP18 TCAF1 TRIM56 MRPL39
SHISA4 WDR37 NUSAP1 SUCLG2 ZBP1 NMNAT3 RHOG EP400P1 STK38L RUMY2 HMGA2 CTXN1 WDR11 EMD SZT2 RBM43 AKR7A2 EEF2 ABCB7 PARN INSR CD109 GLCCI1 CLIP1 UPK2
IPPK ZNHIT2 TRAJ10 IFT140 WBP4 SNRNP27 NAPEPLD LSM5 SMARCE1 MGAT2 SAMHD1 RETREG3 TWF1 LINC02961 AP4B1 TOPORS AK4 PYGB CACNG4 FOS DHRS7B EMC4 ATP2A3 DDX3Y SPAG6
ZNF419 WASHC2A ACOT13 NOPCHAP1 RBIS GPN1 EHBP1 NOP56 RIPOR2 CHCHD10 CYB561A3 SLC25A40 USP4 SURF1 ERG28 CENPW DEXI CNOT12 H2AC6 MTARC1 SNRPB2 SCUBE3 CDH4 CCDC38 EPB41L1
TM9SF2 PSTPIP1 PPAT TBC1D22B PPP2R3B CCDC6 GALNT13 DDIT4 KCNF1 ARGLU1 WASHC4 PRELID2 ADCY9 ARL4C GALNT10 ZNF587 DYNC2LI1 GOLM1 ZNF395 SUDS3 ARHGDIB RPL36A-HNRNPH2 LMAN2L NDUFA12 PFKL
IL40 DHCR7 INPP5F ROM1 TRIP12 ECI1 ZBTB33 MARVELD1 A4GALT PARPBP SYT1 HLA-F RBM39 CNTD1 ST3GAL2 IMPDH1 ABCG2 KATNA1 COG7 ACAD9 FAM114A2 MED22 FAAP20 STIMATE ZNF675
CSNK1A1 FRMD3 SPDL1 UBA3 GKAP1 NOL4L BCL2L11 ZBTB26 ASPHD1 DIAPH1 CADM1 DAZAP1 PI3 BAZ1A RIPOR1 CEMP1 CD24 MROH6 SHMT2 GIN1 DENND2D GMFG MAEA ARHGAP11B ANKRD36B
RASSF8 C9orf43 RBM38 POLR3A PABPC1 COMMD9 CLCN2 HSD11B2 P4HA1 SELENOO CHRNE SETDB2 GCAT SPDYC HCN2 KPNA2 NDUFA10 XKR9 GTF2H4 MCAM DENND4C S100A13 WDR55 SETD5 MARS1
SZRD1 TNFSF4 BTG2 TRAPPC10 VAMP4 CEP89 TRUB2 GPR180 KIF20B SCARF1 PRPS1 ABL2 NRM SYAP1 HIGD1A ORC3 DNAJC19 RTL8B OAT INAVA ATL1 GPX8 ZNF599 TMSB4X CMIP
HKDC1 NUDT21 TAF6L CLCF1 EFCAB11 TMEM192 RNF145 DZIP3 ADRA2C CAPS FGFBP3 ANKS3 PLPP5 CCDC127 ZNF211 RUNX1T1 SMARCD3 BCL2L2 SMIM7 AFG3L2 ZBTB48 SYNC DIPK2A ZNF724 H3C1
MRPL36 BAG5 NCOA2 TREX2 RACK1 APMAP COQ9 USP24 PCED1B LEPROT BAIAP2L2 TMCO6 FRA10AC1 SCRIB RAB36 RPAP3 SRP14 GSTCD RNF138 COLGALT1 LITAFD DNAJB12 SPINT2 PSTPIP2 CIB1
MYLK CCDC66 WDPCP ZDHHC21 TTC21A MAP2K4 ODR4 PRICKLE2 TSG101 KCNG1 FDFT1 RHCE QPCTL EML6 GNAI3 ANO10 ATP1A1 TSR3 ZSCAN16 TNFRSF19 P3H1 ZNF789 FXYD7 SIPA1 BBS2
THAP7 PTGR1 RNF111 ABCB6 TGS1 FAM117B PDIA5 FAM43A TEP1 AHR ATP5IF1 TPRN TG WFS1 NR3C1 PRPF18 RPL15 SP3 ANKRD44 RBM48 CYB5R5 PON3 CHERP ZFP62 PTPN11
RIC1 HBS1L ELOVL5 BOD1 MINDY3 SPEF1 DNAAF8 HSPA5 NUP214 FOXF2 TTC32 PPP1R18 CHAC2 NIBAN3 LRP10 ELOVL6 HSPB2-C11orf52 PRICKLE1 DMXL1 PPIL3 ZNF653 TIGD5 ENO2 SYT5 LRRC17
SELENOM TSEN34 ABR SRBD1 SPP1 ANKRD23 PIP4K2B PQBP1 AQR HADHB ABHD14B AGPAT5 ISCA1 TM9SF1 VPS50 BTBD3 POP7 ZFP2 EEIG2 FNDC8 COPS2 LACC1 AIP TACO1 TAF13
LRRC47 ASB8 ARMC7 BMP6 DDX5 NPHS1 SSC4D TOMM6 MLXIPL IGDCC4 ADPRS MYLIP SFT2D3 AP3S2 MED30 SLC26A11 TMEM231 DNAH7 MYCL RNF10 ZNF490 TRMT1L AEN FBXW11 PSMD13
MCMBP ATP5MC3 RANBP2 ROCK1 SIRPA SAP25 MIB1 B4GALT6 INTS1 SLC34A3 NTMT1 TNFSF9 MRPL16 SIRT1 GALNT12 KIAA0753 APLF IFRD2 LTBP3 UBE2F-SCLY CEP112 SLC49A4 ZNF223 TRIM21 ATP1B1
GABBR2 CNBD2 RIPOR3 NCBP3 PRADC1 IQSEC1 TMEM248 FUS SMG8 GSTO1 DCP1A DDR2 DNAJC4 CSKMT COPA ARF4 TNFSF14 LPIN3 HIBCH PTPN21 IGLV3-19 SERPINH1 AP5Z1 PMPCA CKS2
DYNC1H1 PUM3 ZBTB44 PPIA PBK TMEM50A IGLV4-3 SLC41A2 TRAJ42 PIGF PLEKHG3 RFC3 RPUSD4 SSH1 FDPS HOXC6 DNASE1L1 TIMMDC1 CRTC3 MPZL3 SHBG NKG7 MRPS28 HOXA4 LRRC43
MAOA SLC9A5 EDARADD DKKL1 ATP5MG LAMA5 SPON1 SRSF2 TANGO2 PSME1 USP8 BST1 KLHL25 PHLPP2 LOC441493 MAMLD1 RNF141 NUDT4B NKD2 PCNX4 CPT2 TRIM59 BAD ZNF280A AP1G2
PRKAA2 AHCTF1 ARFGAP2 COQ4 MAP1LC3A GFM2 SORBS1 MCPH1 ZNF57 CYP39A1 ANKRD11 DCLRE1B ANXA4 CDCA5 PNPLA6 ALX4 DVL2 RAD18 PRKCZ TAF4B EXOC5 AFTPH GMIP WDR19 SAP18
PRXL2C DGLUCY ATF7-NPFF PDCL2 RCL1 UBA52 SMIM10L1 GNAT2 HIF1A TEX261 ZNF143 PDE4B GTF2F1 JAGN1 TSPAN1 RIC8B TSR2 ABCA1 TRAM1 CYP2R1 STMP1 RAB3IL1 CD226 LSS WARS2
OSTF1 SHPK KLF5 TARS1 CPM JRKL PRSS16 PRSS23 SEC22A TNFRSF10B ANK3 SLC25A38 GNB2 CRLS1 ZNF581 CPS1 IL17RC FASTKD5 PYCR3 CDH11 DNASE1 DOC2A EHD4 DOCK4 MED1
FAM241A CCDC141 C22orf15 NTF4 ZCCHC10 RSPH14 SLC12A2 TBX18 GAREM2 VAMP7 KMT5A U2AF2 PHTF1 TLCD2 PLCE1 DBNDD2 PHTF2 VPS41 AIRIM JUP SLC36A1 ACTG1 MTMR10 AMPD3 TMED10
PLEKHG1 ZBED8 CSHL1 SMIM15 HEATR6 DEF6 GNG12 ZC3H14 ETS2 AKAP13 HSPB2 VWA5B2 RBM28 TEX56P NXT2 VSIG10L MRPL13 ZNF84 MRPL14 DNPH1 ANKFY1 CNIH3 HELB FOCAD RIN2
RAD51D FAM221B METTL4 CCDC137 ACIN1 TRMT112 NUDCD1 PANK4 DVL1 PLEKHA4 ACAA1 LPCAT3 ALYREF PXYLP1 PAWR ZGPAT CABYR TNNC1 CARD8 MIR9-1HG WDSUB1 NVL SUCLG1 S100A1 SLITRK6
UCHL5 TMEM14C POLR2G GBF1 MNAT1 WDR31 TRAJ43 EGLN3 OTUD1 NEXN SGO2 MRPS33 PROKR1 MASP1 DNTTIP2 NUFIP2 STOM TIAL1 RTBDN ERI1 PATL1 SLX4IP SNPH NR2F2 TMEM106B
RPTOR CSGALNACT1 TMEM171 WDR17 TMEM25 RNASET2 TRIM45 ZNF324B ILF3 GPR146 CYBA STK4 RHEB SLC1A5 ALG14 ADH5 IL34 BCAN ENTPD4 OAZ1 MUC2 SEH1L HDDC2 NRF1 PURG
IGFBP6 TMC6 C14orf119 PDPK1 MKNK1 CCDC14 PUM2 NR2C2 SNAP23 PTGR3 FAM218A SEMA6A MRPS35 MRPL38 E4F1 GAPDH RFK TBC1D14 ATG4C SNX12 EXOC8 FBLN1 FIP1L1 USP28 RERG
DCTN2 GATD3B ZNF263 EXTL3 PACS2 MCM8 FAM124A USP9X NBDY NAPB PSMB3 MAGEF1 ITGB4 TBCD MESD PHACTR4 WDFY1 POU6F1 ZNF568 INTS11 NHSL3 TREX1 DRG2 CEP128 DBT
SEC61B NDUFB3 SPMIP8 SOX12 TENT5D NUDT6 CAPNS1 TNFSF12 PHF19 TAGLN2 MARCHF10 MBOAT7 LGALS3 MAD2L1BP GPI CFL2 RPL26 ADM2 PARP2 SAP30 APOL4 CXCL14 TSPYL4 PPP1R12B DYNLRB1
MOK TTBK2 MKRN1 CHCHD5 ST7 FTSJ1 CLASP2 SNAP47 MPHOSPH6 GLIS2 ZFYVE27 MAP3K20 PRP4K DOC2B PLK3 PMPCB PER1 PRKCE CD48 GPAT4 ACYP1 TMEM14A CIMIP5 POLR1A TNFAIP3
COG8 ERI3 LPGAT1 URGCP-MRPS24 DNTTIP1 IL6ST MAP3K14 ALG2 ARL3 SNU13 SDF2 ZNF787 PDIA4 PDPR NEO1 PEX5 DQX1 C11orf24 ZSCAN31 NARS2 PTGDS SAFB2 INTS10 MGMT PFN1
ILF2 CLIP2 CENPK GSAP CD68 FAR2 CD55 RAB2B PRR29 SERINC5 ATP6V1D MAP4K1 LLGL2 TFB2M RAB5A SLC2A8 RTN4RL1 C2 C1D SYDE1 F11R COL27A1 COMMD3 VPS33A SLC39A10
CCDC57 TMEM208 PGAM5 TCP11L2 QPCT CPNE8 ZNF420 NPFF COIL ABCD3 ENTPD2 RABGGTA VARS1 CPSF3 ZNF575 RPS20 TYW2 AARS2 HSPB8 TAF7 DHX40 ERC2 TRMT44 SPMIP2 COL9A3
TTC8 MRPS17 HOXD11 TRIM8 SPG11 RCE1 FANCB DCUN1D2 SMIM36 MYO1G AREG ADSS1 FOXA3 SLC51A ELN CMTM4 MARS2 TVP23A EP400 HECTD1 DOCK1 SNX2 GABARAPL2 SCRN1 MRPL53
GOLGA8B NFATC2 CSNK1G3 MSH2 EPS15L1 SLITRK5 TTLL12 CPD ATG4B CD79A CYP26B1 NAB2 COL4A2 CREB5 RAB3GAP2 ARSK BHLHE40 KRR1 TESMIN IL16 METTL3 EIF5 F10 PLA2G4F ZC3H12A
FLRT2 NGFR ZNF860 TTYH2 PNN TRAK2 MAIP1 APOL2 SF3B6 UQCC1 SAFB PCSK5 USP22 SLIRP-OT1 SPOUT1 RPL31 CXCL2 HERC3 DNAJC10 TCEAL8 SLC16A2 SH3RF3 MEF2B ITGB2 ZNF519
HMGCS2 GGPS1 MOB3C MICB SULT6B1 VAC14 LRIG1 MCM6 GUF1 FRS3 SIDT2 CNP ZNF75A SLCO1B7 DCTN4 EXT2 TBR1 HNRNPL SLC45A4 ERICH6 WDR6 PCGF1 DNHD1 STEAP1 RPP25
NOSTRIN NHLRC3 ZNF761 ZNF549 SUOX DGCR2 CFAP96 TUSC3 TMED4 PHC2 MICALL1 ZMYND11 CCDC62 HS1BP3 H2BC9 TMEM184C UNC119B RPL36 OAZ2 UFSP2 ZYX PIGG POLA2 XRCC2 APBB2
CTDNEP1 SLC6A9 MXD1 DISP3 ATXN10 SLC44A1 TRAPPC2 GLMN GABPB1 TOP3B RAPH1 MTHFSD PCGF5 TMTC4 POGZ GUK1 CMC1 NOS3 DUSP10 IL18BP CASKIN2 LIMS1 HIVEP1 OAS3 RNFT2
MED9 ARIH1 RPL13 RBPMS SLC25A5 TSSC4 ZNF573 ASS1 DOCK7 FADS3 PYGM OSMR GRK5 HSPG2 ZSCAN29 MDH1B ERI2 SPATA32 CERK FUBP1 PEX11A SRPK2 MTPAP SNX5 TSPAN5
GNL3L GRIN1 AGPAT2 SMIM38 ZNF579 HAGH AR SOCS3 RPS27 MAGI2 PIBF1 ID3 FLACC1 XDH PLAGL1 CCDC194 DCTPP1 PPP1R2 DSN1 IMPDH2 RPS6KA5 ATRIP CTBP1 ZNF780A TMEM87B
EMG1 RPL6 GTF2E1 TUSC1 LONP1 MYBL1 TRIM16L STK32B POLR2M NAA60 SLC29A2 TRIP11 MRPL40 NFIL3 DEPDC1B POLR1E ARPIN-AP3S2 RCC1 KIF3A TRIM36 INTS2 CCNDBP1 ZBTB42 WAC NRCAM
TAF9 CDIP1 MEX3B KBTBD7 DENND1A GPHRB ZBTB3 RGL2 AKAP10 COX6C TMEM243 MST1 PPP3CB KIAA0825 KDM4A PRKAG2 KCNK6 BOP1 NDE1 CDK19 UBA1 PMEL CDH24 COMT CDK12
CHRAC1 LAPTM4B NIN PPL SAT1 ARMC1 CDC42 PGBD2 ADGRG1 CINP MSI2 NUDT16 ORC2 ANKRA2 MPND CEP135 ABHD12 EHMT2 PLGRKT LRRC61 C1GALT1C1L ZNF605 N4BP2L2 ZNF407 MMAB
FDXR OLAH SMC6 SMPD4 KLC2 P2RY2 GPRIN3 RNF213 EEF1AKMT1 SNX4 MARK4 LAS1L AKR1B15 ABCA10 TCF7 STOX1 TBCEL KRT19 AK8 FLOT2 SHPRH DOCK9 GRIN2B TLL2 RETREG2
TRIM68 ZNF552 TAP1 BLM COPZ2 TCEAL9 GHRHR CNIH1 PGLS EBF1 SECTM1 CCDC83 WDR45B TET1 AFG2B RASGEF1A TSNAX-DISC1 SHC4 STIP1 MTMR14 MBLAC2 PRDM8 GGCT CALCOCO2 RASSF4
TRIM14 NEDD8-MDP1 CTDP1 SKIC8 SMKR1 RGS1 IL1RAP TESK2 BBC3 SP9 CDKL1 PRXL2A ABTB1 HTT DUSP22 GMPPA TMEM91 ABCC5 ZNF618 GMPR2 POLDIP2 ACY1 CCDC85A ABTB3 TMEM120A
CTSD COX16 UBE2N FYN SUCO ATP6V1E1 MBD2 IRF2 CTSC GRWD1 PRKCG PPP1R14A TMEM131 CDC16 ATL2 ZFYVE28 ARPC1A VEGFB SMIM13 TOMM70 BNC2 RNF14 MTFP1 PTPRS MTMR4
BLVRA TEN1 SAMD4A TMEM223 ATRX GPHN TMEM35B FOXI1 KIAA2012 UQCC2 IL5 KIF13A TCP11L1 TIRAP CASP3 SP110 NFATC2IP DYNLT2 PLEKHH3 MITF CAMTA1 KRTAP4-2 CMTR2 ERCC8 KLHL9
PKD2L2 ZBTB2 HEG1 POFUT2 ELAVL2 SETD4 TNFRSF21 VPS4A TENT4A WHAMM ZER1 FSAF1 IQUB DRC5 ZNF316 MYOM2 ERO1A P4HB RAB29 ACBD3 KANSL2 SUMO1 BPHL CALU PANO1
MED6 MRPS31 RTL8C DBN1 TZMP1 HEBP2 SRRD CALM1 RFNG TST NEBL SCIMP PGM2 PC SLC35B1 SNAP29 CEP170B CAMSAP3 LTN1 SLC7A8 YIPF3 HTATIP2 POGLUT1 ZNF660 CEND1
IER3IP1 TXNRD2 MKKS CLIC4 UBQLN2 TUBGCP5 THRAP3 CASP8 ZBTB37 MCIDAS XPC AGO2 RAB5C SNX29 ING5 ZNF283 HK1 KRT86 ZXDA DNAJB11 C5AR1 COBL PINLYP ZNF32 IVL
INO80B ZEB1 AKIRIN1 NEU1 RALGAPA1 AKAP9 YAE1 ESS2 OGFRL1 CHMP3 MFSD8 FRMD6 NCKAP1L GPIHBP1 ERN1 GNAI1 BZW2 ATF6B QTGAL CEP290 ZNF774 L3HYPDH METTL2A MEN1 SLC18B1
CYP4F11 ZNF532 MIER3 C14orf132 PDGFA RFT1 EML1 FUCA2 SLC35A3 PDE8A ZKSCAN8 FTO TTC39A DCAKD NBEAL2 POGLUT2 PIK3IP1 HOXA13 MYO5B BRD2 NACA KLK8 DNER ST3GAL6 ZNF619
THEMIS2 DPF2 NIPSNAP1 ATG4D CENATAC PHF1 CIAPIN1 RGCC HNRNPU BTK TRPC4AP SUCLA2 TGIF2-RAB5IF TGFB1 CIAO2B FLCN YOD1 KARS1 MVK DDX46 CORO2A UBE2V2 CT62 BAIAP3 GPS1
PSPC1 NMT2 ADD2 SH2B3 GOLPH3L KDM5A DPM3 AP5B1 CLEC3B EVC TRNT1 TCOF1 HSCB DSG2 AMDHD1 PAX9 C22orf39 AGTPBP1 URM1 OPRL1 MXRA8 HMGXB4 SESN1 BUB1 CYP4B1
LATS2 METRN MSMO1 LAG3 DDX54 C9orf78 MTX3 LRGUK AGBL5 ERCC6 OTUD3 SGTA GNAZ SLC43A1 TSNAX COPS4 HMGN5 PIK3CD TRAPPC12 CAB39L HCST ABCD4 ITM2B ARL5A PHLDA3
LRP3 ACCS UNK ANAPC2 NAMPT TDRKH MEX3C CST3 NXN CEP192 SMAD6 ZC3H7B UBE4A NDC80 KCNG3 RP9 PHYKPL REEP3 SHTN1 DIP2C ADPRH GALT KDELR1 ARPC5L PDLIM1
C3orf18 MRPL48 STRIP1 BRD7 MORC2 TM4SF19 B4GALNT4 ZDHHC2 RANGRF CCSER2 SLC8B1 VPS25 TMEM43 SLC16A13 SEPTIN11 KLK14 YIPF2 CAMK2N2 CPED1 PAPPA DHRS1 WAS RAB40C CREM ANGEL1
RPN1 AQP11 CEP68 TAOK2 DDX20 UBL4A CAP1 TDRD12 SAAL1 MSMP CCT6B SMAD3 AEBP2 STK26 XPOT CCR1 APH1A ENAH TMEM209 WDR44 PEX11G DDA1 TMEM101 CD27 OAS1
ANKRD24 ITGAX CFAP410 LRRC1 BAHD1 SREK1 OTULIN NUCB1 SMG9 SPRYD3 OGT SFRP4 FGF2 C1QTNF1 GCNT3 HYI LRRC58 CORO1C URI1 LYPLA1 ADRA1D UBTD2 CHAMP1 HCLS1 DLL1
MEIG1 UBE2D1 PHAX TRIOBP AKR1C4 SLC41A1 MEIOB THEM4 NAA10 TERF2 SPTLC2 LSP1 GGH RSPRY1 SCAMP3 FBXO2 ANK1 GBE1 SLC19A2 RAET1G ABHD5 ULK4 DPH3 CCDC112 FBXO31
SLU7 DLG3 SNX16 METTL16 CUTC ATP10A ABLIM3 SEC14L4 FAM111B TDP1 PPP2R5B SFI1 PMM1 RDM1 STYXL1 TUBB2B CTSL NCOA1 MRPL30 TSN MAGOHB RPN2 PRSS22 IARS1 PIAS1
CLIP4 C11orf86 PEX7 PXMP2 LYRM2 MTMR3 MTA3 ELMOD2 ARHGAP5 TAFA2 HDAC7 THAP2 PALB2 MTPN LSM6 SPAG8 PLXNB1 FRS2 NT5M ZSWIM5 SNAPC1 TRABD FASTKD2 ZIC5 ZSCAN25
CCND1 RPS9 CCNI TRAV13-2 CDC42BPA THUMPD1 HCFC1 EPN2 SATB2 MAPRE2 TCEAL3 DBNDD1 PAPOLG COL11A2 LCN2 KBTBD4 UEVLD SLC35B2 PLA2G4A SGSM1 PRIM1 PPARG SGK2 ZNF18 ANKRD54
CARHSP1 MAP3K2 DCBLD1 PASK NAXD RNF181 RAB21 ZNF470 SCPEP1 FES ACAP3 DHX16 MARK3 STKLD1 CITED2 PAQR3 ZNF311 DCAF13 ZNHIT6 ALCAM RUFY1 IRAG2 CCL5 ENPP7 MRPL55
LEF1 MBD6 EFHD2 METTL6 MAFK CAVIN3 C9orf85 GABPA RPL4 SBSN SGSM2 NCK1 SULT2B1 NT5DC4 PIGBOS1 FRMD5 TFAP4 ITGAV ASAP2 TGFB1I1 ATP8B2 GMEB1 MTERF3 SOX7 CFP
GEN1 ELF1 LCAT TPRKB ENSA HNRNPR DDX52 RALGPS2 DEMA1 GAS7 ZBTB47 TBC1D31 CCDC138 SH2D3C SSR4 WLS TRIM28 FAM171A2 DNAJC8 NOMO2 LY86 UPK3BL1 BBS1 PATZ1 KLHDC2
NOB1 MAVS ZNF513 TMCC1 RPS10-NUDT3 SLC36A4 HGS TRIM38 AARSD1 PFKFB2 AVPR2 RNF215 REST ITGB7 PEX11B MNX1 GMDS KDM2B HBQ1 PLRG1 ZNF438 SLC6A8 PGAP1 NEUROG2 TPP2
PARP1 MAFF HYAL2 PNPLA3 THBS1 LIMD2 C2CD2L ELAC2 SLC2A1 DROSHA TMSB15A SLC39A3 CAMK1D POLD1 INHA C10orf143 SPRY1 ATP5MC2 APBB3 POLL CLCC1 POLR2J3 ABCA6 EDF1 METTL18
PARD6A SCARA5 AGL GPRC5A NSMF TMCC3 HS3ST3B1 CIITA DNAJC5 SKP2 CHUK RSPO3 ZNF708 PHLPP1 DALRD3 CLCN6 RNF8 IBA57 CHCHD7 DDX10 TMEM105 SERGEF BSG TLE1 CACNG8
ZFP36L2 PLSCR4 CCNB3 ZFR CASTOR2 AHI1 GARNL3 ADGRG2 CEP85L SMARCB1 SEC62 PIP5KL1 DHDDS TRAJ7 TRIM11 PRMT7 CORO1A GLIPR1 SLC25A30 FBXO6 CD300A ASB3 ZNF684 CEP250 LINC02693
TLNRD1 OXTR HJV ATXN1 SS18L2 FAU CCL3L1 EXOSC6 TMEM14B CXADR QDPR TRIM47 IQGAP2 TMEM219 MTBP DUSP13B RUMY1 GLIPR1L1 PRPF40B ZNF609 COMMD1 PLEKHA3 ACTR3B RBM27 IPO11
ATP8A1 IFI27L1 SP6 GXYLT2 CNN3 FAHD2B PRKCA PTPN13 CCNB1IP1 EGLN2 MAMDC4 ADGRE3 CCP110 NCR3LG1 TGDS IDUA DAW1 CIZ1 NIT1 MSANTD1 CKLF SRSF9 NLRP3 HRH2 CHKB
PATJ GOSR1 ZNF451 ZNF598 AHNAK2 DNM2 ZFP36L1 CANX GNB5 MACROH2A1 SQSTM1 RMI1 STAG2 POMGNT1 STAP2 LTO1 CYRIB TBC1D12 THAP4 ELOVL3 PTRH1 MX1 KLRK1 ZNF879 IFT56
IL31RA MEAF6 EIF4H PPM1B RHOBTB3 COMMD8 IPMK RINL RBM20 MSL3 N4BP3 CDC42BPB LAX1 PPP1R8 SCNN1A BCAP31 KCNJ16 LRR1 E2F4 PHLDB1 CPOX SYF2 UNKL BBLN CFAP54
SH2B2 GTF2A2 NUP54 LARP1 SDCBP DDX56 ARL6IP4 YPEL5 PRDX1 PDSS1 NTS STPG1 PPP3R1 CDC25C NUP160 ICA1 AK9 IFI27L2 BAG2 MFAP1 NUDT3 IFNAR2 NECAB3 ZUP1 ARL4A
ZSWIM4 POLG2 CAMK2G MYO9A RTF1 NUP188 AATF IKZF4 BRME1 NOL3 FBXO38 KLHL12 RCHY1 C1orf198 EXOC1 MICAL2 IL2RG CD276 SNRPF HILPDA FSIP1 VPS4B DCUN1D1 DRD1 APOOL
C11orf71 NNT ALDH4A1 B3GAT3 CDR2 DAP3 BRAT1 C10orf90 EIF3I MAP2K7 TRPC1 DIS3L NUDT1 BARHL1 RBFOX2 MORN3 RPL14 HDLBP LIMS2 GPD1 CCDC191 ATP6V0E2 BCL9L ARHGAP9 SELENBP1
TMEM220 SRR DDX50 HJURP PRR13 EXOG PTTG1 GATD1 SLC22A17 NAV2 DDIT3 RCN3 DERL2 TAF4 MST1R UCHL3 PSAP FAM32A ENY2 PHKA2 SENP6 FAM204A ZBTB41 SNX21 ERCC1
GOLM2 METAP2 ACOT12 PRKCI BCAT2 TFRC SIPA1L1 LSM7 SFXN2 U2SURP DUT KLF4 POLRMT AJM1 XYLB KCTD10 C1QC RPL18A KIF1B OSBPL9 ERVK3-1 SP2 FAM78A ODF2 GALNT18
PRR5 RNF11 NGEF HCAR2 DNAJC25 HLA-C ZNF740 ZFP69B APOM CFAP20 FGFR4 MCM10 SEMA3G CYREN COX8A SEC14L1 NRG2 TRAJ50 ELOF1 TCEA1 SDCCAG8 CYGB TAPBPL IQSEC2 UBQLN1
MKX NIPAL3 BCAR1 SH3GLB2 SERTAD3 CDHR3 GYPC SUPT4H1 DDX51 FAM120AOS PEX39 SGPP2 UST RAF1 ZNF281 BOLA1 ACAT2 CCDC159 RPA3 APOC2 CRNKL1 SRPK1 ZNF233 PRMT2 ATXN1L
PRKD3 APAF1 CRAMP1 TRIM25 SORBS3 B3GLCT RNASE6 PPP2R5C CDC42SE1 FAM217B SLC17A5 SHQ1 PACSIN2 CD74 MANEAL DEFB124 DNAJC1 CELF5 SYNJ2BP MED11 HOXA5 MBNL2 TRIM52 GTF3C4 GPR19
LCOR RNF216 HMGCS1 HSD17B8 FBXO17 ADGRA2 NKPD1 TRIB1 ASB7 TSPAN9 PISD IRAK1BP1 NUDT9 ANAPC5 PNISR BLTP1 FAM53A RBM34 SMURF1 C19orf44 RIMS3 HNRNPUL2-BSCL2 IGSF9B TPD52 CXorf58
VCPKMT RAB5IF FAM234A SAMD5 ZNF444 ATP2C1 HECTD3 GAB2 RAN THOC7 RAB13 LPIN2 ST3GAL1 C9orf72 SEPTIN9 FANCI SNRPC LRPAP1 EPHB4 ANKRD12 ANO8 C11orf21 ABHD8 SPATS2L ARHGAP12
RGL3 PSMD6 TMEM186 SAMD13 NPTX1 SREBF1 ASB2 CLYBL PNP IL19 TRIR PDLIM5 MPHOSPH10 LIPT1 SRSF6 RHBDL1 TMEM53 NBEAL1 XXYLT1 LINC02898 IKBKB NHLRC1 TOR1AIP2 NONO KIF3B
METTL25 PTAFR EXTL2 PEX10 OMG STPG4 TLCD4-RWDD3 RMI2 NME3 STYX PTK6 PCOLCE ATL3 RIF1 UBR7 NRTN IP6K2 YIPF6 AP1M2 ZNF234 CACNA1A CSTF2 NOSIP ADAMTSL4 FRMD1
AGFG1 DNMT1 CHMP2B ITK FNBP4 CAPN7 DDX25 BDKRB1 PPFIBP1 GJA1 LHX1 RGS5 ALG10B EIF1AY ABCA4 AQP7 ACOT2 WWTR1 COL18A1 FAF1 IDE AKTIP JAG2 WDR76 ZNF76
SPAST QTMAN TYSND1 FPR2 TTC1 ZFAND1 KIFC1 ACACB EMC3 NCOA6 CENPV GARIN5B ARPC3 PI16 ZNF248 TM2D3 MRPL45 VSTM2L SDHAF4 CIC EDA2R MEF2C ESPN API5 KLF6
HAUS4 UBE2D2 MMD CHD1 SCAND1 NDUFB10 ABT1 TIGD7 TNFRSF13C RALB MTCL1 DUSP19 ADM5 ICAM4 METTL25B ZNF160 LHFPL7 OSBPL5 FBH1 TPM1 ZNF780B STAT5B IAPP OSCAR LNPEP
FOXQ1 RBM3 QTRT2 CC2D2B SAXO5 LAMTOR2 COA7 SMIM20 H2BC11 CIP2A MTNAP1 CLMP UNC13B ACTA1 BTBD7 SSBP2 MYO1E KIF2C SNX3 H2AZ1 CSF3 CDKN1B ANKH KCNB1 CEACAM19
PRRT2 RPL23 ANKRD6 SLC25A23 SOHLH2 ITGAM PBX1 ABCG1 HOXA7 NIPBL GLRX5 PLXNA4 BBS5 TYW3 DHFR DNAH10 TSC22D4 MAP9 ELOVL4 RBM12B SMCR8 APBA3 ULBP1 SPATA4 MON2
TCF7L1 TARBP2 FZD4 LENG8 KATNIP AOX1 RBCK1 ECI2 GSPT2 MEIS2 MND1 AREL1 UBR2 FKBP11 METTL17 PPP1R35 MAP2K3 COQ6 ERF HEY1 SMPD1 THSD7A ELAPOR2 BST2 MAP4K4
